Organism: Caenorhabditis elegans
Source: Gene Ontology annotations
Aspect: cellular component
Evidence codes: IDA direct assay

Genes annotated directly (1):
- ifc-2 (IF rod domain-containing protein;Intermediate Filament, C;Intermediate filament protein ifc-2): located in, IDA PMID:12204276

GO term: desmosome
A cell-cell junction in which: on the cytoplasmic surface of each interacting plasma membrane is a dense plaque composed of a mixture of intracellular anchor proteins; a bundle of keratin intermediate filaments is attached to the surface of each plaque; transmembrane adhesion proteins of the cadherin family bind to the plaques and interact through their extracellular domains to hold the adjacent membranes together by a Ca2+-dependent mechanism.
Identifier: GO:0030057
Synonyms: macula adherens; spot desmosome
Parent terms: is a cell-cell junction
